Gene list: anophthalmos; microphthalmos
Species: Homo sapiens
Database: Harmonizome dataset GAD Gene-Disease Associations
Description: disease cluster belonging to disease group unknown (Genetic Association Database)
Set type: disease
Association: gene-disease associations curated from genetic association studies
Measurement: genetic association by data aggregation from genome-wide association and other genetic association studies

Genes (7):
STRA6 VSX2 RAX SKI SOX2 LHX2 OTX2
